Organism: Homo sapiens
Source: ChEA3 tissue library, pancreas
Content: genes co-expressed with the factor in samples of this tissue

Co-expressed genes (300):
UNC80, ABCC9, DCDC1, ZNF382, ARHGEF9, FAM241A, DDHD1, ZNF37A, UTS2B, ZNF585A, SSBP2, XKR4, RP11-153M7.3, OPRM1, MAGI2, FTO, AGO3, MCF2L2, PPP2R2B, OLA1P3, WDPCP, MUC7, ZNF19, TIGD1, SCN8A,
GNRHR2, HYDIN2, ATP6V0A2, FSIP2, NFX1, ORC4, PARP15, ZNF529, ZNF788P, PPIP5K2, MBD5, ZNF264, KPNA5, RP11-216M21.1, POU6F2, SCRN3, PUS7L, RP11-455G16.1, HELB, ADCY2, PDE12, ACSM2A, LINC00680, CACNA1D, SULT1B1,
ZNF280D, MGAT4C, FAM47E, CNKSR3, FRK, ZNF562, MORC4, CYSLTR1, SBF2, C2CD3, ZNF519, SFT2D2, STK33, SCIN, FPGT-TNNI3K, TOGARAM2, RP11-124L9.2, ZC3H11D, KCNB1, LCLAT1, POLR1HASP, REV3L, AL023806.1, TMEM45A, CDKL5,
CLN5, ASB3, ZBTB37, SMAD2, KATNAL2, AKAP6, ZC3H14, ZNF844, PRDM7, ZNF571, CTD-2554C21.2, TEX9, B4GALNT2, APOL4, HTRA4, ZNF793, CYB5R4, ZNF470, ZNF445, KANSL1L, KCNJ6, CSPG4P12, MTRNR2L6, FRMPD3, ABCA9,
PDZD9, CLASP2, MTO1, ASB4, RP11-452D2.2, ATXN3, DAPK2, RP11-104H15.12, GSTM2, CCDC125, MOSPD2, SHC4, TPH2, CCDC30, LPIN1, CRYBB2P1, RP11-307A17.2, GLIPR1L2, PCDHA4, AKR1B15, ASH1L, CFAP69, FAM120C, GALR1, AAK1,
C4orf36, ZNF347, ACSM2B, GTF2IP7, ZKSCAN3, USP8, BLOC1S6, FAM135B, ZNF891, CFAP92, ZNF8, CTCFL, RP11-157L3.11, SHISA9, DNAH6, CHP2, EPB41L4A, KCNV1, NXPE3, UGGT2, CPN2, CA5B, ANKRD20A19P, KMT2C, RP11-1023L17.1,
ATP9B, ZNF549, TTC7B, IGFL4, KLRD1, DNAAF4, EFCAB6, POTEI, DZIP3, RP5-1000K24.2, KYNU, RP11-9J18.1, RPAP2, ZNF791, SLC27A5, DNM1P51, GOLGA8N, ALG11, RIMS2, CCDC122, NAPG, OPHN1, AC073333.1, ASTN2, ERVW-1,
REL, HLA-L, WHAMMP3, RGR, RBM28, IRAK1BP1, C1QTNF7, RP11-169L17.3, EFCAB12, NEGR1, CYP8B1, FAM221A, CYB5R5, SPATA6L, PCBP3, POU2AF1, VNN3P, WHAMMP2, ARHGAP22, SRARP, TMEM182, ZNF774, ST18, KIAA1328, SFTPB,
SERPINA10, DYNAP, SLC7A14, OR7E94P, ZNF506, PDE6A, HTN1, RP11-226E21.4, L2HGDH, CECR7, NOPCHAP1, ANKLE1, PATE4, C12orf76, ABCA6, HLA-DQA1, DSCAM, AC008072.1, ZNF670-ZNF695, INO80C, SCN3B, RP5-1063M23.3, TCAF2, PLEKHA1, AC079753.4,
FGF13, RDH16, GOSR1, ACACB, APC, ODF2L, PEAK1, GOLGA8J, HNRNPA1P54, SOX5, KIF6, CYP4A11, NRXN1, GSG1, KIR3DX1, ARL10, TMEM212, ZNF439, GRAMD4P3, HERC2P8, LRRC37B, TTC34, PDE4DIP, ANKRD20A3P, SAR1B,
HERC2P5, SLC2A5, KIAA2012, WDR7, SETBP1, GOLGA8R, SCAI, ALOX12P2, C4BPB, GYG2P1, GOLGA2P5, LDHAL6CP, XPNPEP3, PCM1, NTRK3, SULT1C5P, MYLK3, FAM153B, TBCK, GSTO2, USF3, OTUD7A, TPM3P9, TNR, SMG1P7,
PEG3, BSN, PHF3, XRN1, ZNF37BP, CPLANE1, MTRFR, ESR2, TMC2, UNC79, OR6U2P, STARD9, EFCAB5, ZNF555, RP1L1, KLF8, POTEC, TMOD2, INPP5B, CEP68, LINC02898, RCVRN, GPATCH2L, EYS, CCT6B

Transcription factor: ZNF585B (zinc finger protein 585B)
